# amyotrophic lateral sclerosis type 12

Organism: Danio rerio
Source: Alliance of Genome Resources disease annotations
Evidence codes: IEA electronic annotation

An amyotrophic lateral sclerosis that has material basis in mutation in the OPTN gene on chromosome 10.

Associated genes (1):
- optn (optineurin): implicated via orthology, IEA based on OPTN (Hsa)

Identifier: DOID:0060203
Synonyms: ALS12; amyotrophic lateral sclerosis 12; amyotrophic lateral sclerosis 12 with or without frontotemporal dementia
Parent terms: is a amyotrophic lateral sclerosis
